# KEGG_DRUG_METABOLISM_CYTOCHROME_P450

Organism: Homo sapiens
Source: MSigDB 2026.2.Hs, KEGG legacy pathways

Drug metabolism - cytochrome P450

Members (72):
- ADH1A (alcohol dehydrogenase 1A (class I), alpha polypeptide)
- ADH1B (alcohol dehydrogenase 1B (class I), beta polypeptide)
- ADH1C (alcohol dehydrogenase 1C (class I), gamma polypeptide)
- ADH4 (alcohol dehydrogenase 4 (class II), pi polypeptide)
- ADH5 (alcohol dehydrogenase 5 (class III), chi polypeptide)
- ADH6 (alcohol dehydrogenase 6 (class V))
- ADH7 (alcohol dehydrogenase 7 (class IV), mu or sigma polypeptide)
- ALDH1A3 (aldehyde dehydrogenase 1 family member A3)
- ALDH3A1 (aldehyde dehydrogenase 3 family member A1)
- ALDH3B1 (aldehyde dehydrogenase 3 family member B1)
- ALDH3B2 (aldehyde dehydrogenase 3 family member B2)
- AOX1 (aldehyde oxidase 1)
- CYP1A2 (cytochrome P450 family 1 subfamily A member 2)
- CYP2A13 (cytochrome P450 family 2 subfamily A member 13)
- CYP2A6 (cytochrome P450 family 2 subfamily A member 6)
- CYP2A7 (cytochrome P450 family 2 subfamily A member 7)
- CYP2B6 (cytochrome P450 family 2 subfamily B member 6)
- CYP2C18 (cytochrome P450 family 2 subfamily C member 18)
- CYP2C19 (cytochrome P450 family 2 subfamily C member 19)
- CYP2C8 (cytochrome P450 family 2 subfamily C member 8)
- CYP2C9 (cytochrome P450 family 2 subfamily C member 9)
- CYP2D6 (cytochrome P450 family 2 subfamily D member 6 (gene/pseudogene))
- CYP2E1 (cytochrome P450 family 2 subfamily E member 1)
- CYP3A4 (cytochrome P450 family 3 subfamily A member 4)
- CYP3A43 (cytochrome P450 family 3 subfamily A member 43)
- CYP3A5 (cytochrome P450 family 3 subfamily A member 5)
- CYP3A7 (cytochrome P450 family 3 subfamily A member 7)
- FMO1 (flavin containing dimethylaniline monoxygenase 1)
- FMO2 (flavin containing dimethylaniline monoxygenase 2)
- FMO3 (flavin containing dimethylaniline monoxygenase 3)
- FMO4 (flavin containing dimethylaniline monoxygenase 4)
- FMO5 (flavin containing dimethylaniline monoxygenase 5)
- GSTA1 (glutathione S-transferase alpha 1)
- GSTA2 (glutathione S-transferase alpha 2)
- GSTA3 (glutathione S-transferase alpha 3)
- GSTA4 (glutathione S-transferase alpha 4)
- GSTA5 (glutathione S-transferase alpha 5)
- GSTK1 (glutathione S-transferase kappa 1)
- GSTM1 (glutathione S-transferase mu 1)
- GSTM2 (glutathione S-transferase mu 2)
- GSTM3 (glutathione S-transferase mu 3)
- GSTM4 (glutathione S-transferase mu 4)
- GSTM5 (glutathione S-transferase mu 5)
- GSTO1 (glutathione S-transferase omega 1)
- GSTO2 (glutathione S-transferase omega 2)
- GSTP1 (glutathione S-transferase pi 1)
- GSTT1 (glutathione S-transferase theta 1)
- GSTT2 (glutathione S-transferase theta 2 (gene/pseudogene))
- GSTZ1 (glutathione S-transferase zeta 1)
- MAOA (monoamine oxidase A)
- MAOB (monoamine oxidase B)
- MGST1 (microsomal glutathione S-transferase 1)
- MGST2 (microsomal glutathione S-transferase 2)
- MGST3 (microsomal glutathione S-transferase 3)
- UGT1A1 (UDP glucuronosyltransferase family 1 member A1)
- UGT1A10 (UDP glucuronosyltransferase family 1 member A10)
- UGT1A3 (UDP glucuronosyltransferase family 1 member A3)
- UGT1A4 (UDP glucuronosyltransferase family 1 member A4)
- UGT1A5 (UDP glucuronosyltransferase family 1 member A5)
- UGT1A6 (UDP glucuronosyltransferase family 1 member A6)
- UGT1A7 (UDP glucuronosyltransferase family 1 member A7)
- UGT1A8 (UDP glucuronosyltransferase family 1 member A8)
- UGT1A9 (UDP glucuronosyltransferase family 1 member A9)
- UGT2A1 (UDP glucuronosyltransferase family 2 member A1 complex locus)
- UGT2A3 (UDP glucuronosyltransferase family 2 member A3)
- UGT2B10 (UDP glucuronosyltransferase family 2 member B10)
- UGT2B11 (UDP glucuronosyltransferase family 2 member B11)
- UGT2B15 (UDP glucuronosyltransferase family 2 member B15)
- UGT2B17 (UDP glucuronosyltransferase family 2 member B17)
- UGT2B28 (UDP glucuronosyltransferase family 2 member B28)
- UGT2B4 (UDP glucuronosyltransferase family 2 member B4)
- UGT2B7 (UDP glucuronosyltransferase family 2 member B7)

Exact source: hsa00982
